Organism: Homo sapiens
Source: GenCC gene-disease validity submissions

Genes (1):
- EIF2AK3 (eukaryotic translation initiation factor 2 alpha kinase 3): definitive (autosomal recessive, Ambry Genetics); strong (autosomal recessive, Genomics England PanelApp); strong (autosomal recessive, Labcorp Genetics (formerly Invitae)) PMID:10932183 PMID:11997520; supportive (autosomal recessive, Orphanet) PMID:21050479; 3 more

Disease: Wolcott-Rallison syndrome
Identifier: MONDO:0009192
